Curated Gene Ontology annotations of one organism
Evidence codes: ISS sequence or structural similarity

cytoplasm (cellular component, GO:0005737)
- EAG_01033 (BRISC complex subunit FAM175B): located in, ISS
- BRCC3 (Lys-63-specific deubiquitinase BRCC36): located in, ISS

extracellular region (cellular component, GO:0005576)
- E2ADC1 (Hyaluronidase): located in, ISS

nucleus (cellular component, GO:0005634)
- EAG_01033: located in, ISS
- BRCC3: located in, ISS

IgE binding (molecular function, GO:0019863)
- E2ADC1: enables, ISS

hyalurononglucosaminidase activity (molecular function, GO:0004415)
- E2ADC1: enables, ISS

metal-dependent deubiquitinase activity (molecular function, GO:0140492)
- BRCC3: enables, ISS

positive regulation of NLRP3 inflammasome complex assembly (biological process, GO:1900227)
- BRCC3: involved in, ISS

venom-mediated disruption of extracellular matrix in another organism (biological process, GO:0044523)
- E2ADC1: involved in, ISS

Organism: Camponotus floridanus
